# Calcaneal epiphyseal stippling

Organism: Homo sapiens
Source: Human Phenotype Ontology gene annotations

The presence of abnormal punctate (speckled, dot-like) calcifications in the epiphysis of the calcaneus.

Genes with this phenotype in their diseases (2):
- ARSL (arylsulfatase L): Brachytelephalangic chondrodysplasia punctata (ORPHA:79345, occasional)
- SNRPB (small nuclear ribonucleoprotein polypeptides B and B1): cerebrocostomandibular syndrome (OMIM:117650)

Identifier: HP:0004695
Parent terms: is a Epiphyseal stippling
